FITM2 (Homo sapiens): relations recorded in curated interaction databases

FITM2 interacts with ADCY8 (BioGRID) [PMID 33961781]; ADGRG5 (IntAct/BioGRID) [PMID 28514442, 33961781]; AQP3 (BioGRID) [PMID 33961781]; AVPR2 (BioGRID) [PMID 33961781]; BSCL2 (BioGRID) [PMID 33961781]; C3AR1 (IntAct/BioGRID) [PMID 28514442, 33961781]; C5AR1 (BioGRID) [PMID 33961781]; CACNG1 (BioGRID) [PMID 33961781]; CACNG6 (BioGRID) [PMID 33961781]; CCR6 (BioGRID) [PMID 33961781]; CCRL2 (IntAct/BioGRID) [PMID 28514442, 33961781]; CD63 (BioGRID) [PMID 33961781]; CDHR5 (IntAct/BioGRID) [PMID 28514442, 33961781]; CLRN2 (BioGRID) [PMID 33961781]; CMKLR1 (BioGRID) [PMID 33961781]; CMTM5 (BioGRID) [PMID 33961781]; CRELD1 (BioGRID) [PMID 33961781]; FPR2 (IntAct/BioGRID) [PMID 28514442, 33961781]; GPM6A (IntAct/BioGRID) [PMID 26186194, 28514442, 33961781]; GPR12 (BioGRID) [PMID 33961781]; GPR17 (BioGRID) [PMID 33961781]; GPR21 (IntAct/BioGRID) [PMID 28514442, 33961781]; GPR35 (BioGRID) [PMID 33961781]; GPR52 (IntAct/BioGRID) [PMID 26186194, 28514442, 33961781]; GRPR (BioGRID) [PMID 33961781].
FITM2 interacts with HTATIP2 (IntAct/BioGRID) [PMID 32296183]; HTR2C (IntAct/BioGRID) [PMID 28514442, 33961781]; HTR3A (IntAct/BioGRID) [PMID 28514442, 33961781]; IGHM (BioGRID) [PMID 33961781]; IPPK (IntAct/BioGRID) [PMID 28514442, 33961781]; KRTCAP3 (BioGRID) [PMID 33961781]; LPAR1 (IntAct/BioGRID) [PMID 28514442, 33961781]; NIPAL1 (BioGRID) [PMID 33961781]; NRSN2 (IntAct/BioGRID) [PMID 28514442, 33961781]; NTSR1 (BioGRID) [PMID 33961781]; P2RY12 (IntAct/BioGRID) [PMID 28514442, 33961781]; PAX3 (IntAct/BioGRID) [PMID 24981860]; PIGN (BioGRID) [PMID 33961781]; POMK (BioGRID) [PMID 26186194]; RUSF1 (BioGRID) [PMID 33961781]; SCN4A (BioGRID) [PMID 33961781]; SIDT2 (BioGRID) [PMID 33961781]; SLC22A4 (BioGRID) [PMID 33961781]; SLC22A9 (IntAct/BioGRID) [PMID 28514442, 33961781]; SLC2A12 (IntAct/BioGRID) [PMID 28514442, 33961781]; SLC2A5 (IntAct/BioGRID) [PMID 28514442, 33961781]; SLC39A4 (IntAct/BioGRID) [PMID 28514442, 33961781]; SLC5A4 (BioGRID) [PMID 33961781]; SLC5A6 (BioGRID) [PMID 33961781]; SLC6A20 (BioGRID) [PMID 33961781].
FITM2 interacts with SLC7A1 (IntAct/BioGRID) [PMID 28514442, 33961781]; SLC7A8 (BioGRID) [PMID 33961781]; SPPL2B (IntAct/BioGRID) [PMID 28514442, 33961781]; TMEM169 (BioGRID) [PMID 33961781]; TSPAN10 (BioGRID) [PMID 33961781]; TSPAN15 (BioGRID) [PMID 33961781]; TSPAN18 (IntAct/BioGRID) [PMID 28514442, 33961781]; TSPAN31 (BioGRID) [PMID 33961781]; TSPAN8 (BioGRID) [PMID 33961781]; TTYH1 (BioGRID) [PMID 33961781]; UNC50 (IntAct/BioGRID) [PMID 32296183]; UPK1A (IntAct/BioGRID) [PMID 28514442]; VIPR2 (IntAct/BioGRID) [PMID 28514442, 33961781].